Organism: Homo sapiens
Source: Rat Genome Database disease ontology annotations
Evidence codes: EXP inferred from experiment; IAGP association of genotype and phenotype

Genes annotated directly (2):
- TRPV4 (transient receptor potential cation channel subfamily V member 4): IAGP from ClinVar PMID:25326637
- SETX (senataxin): EXP from CTD; IAGP from ClinVar; IAGP from OMIM; 24 more

Disease: spinocerebellar ataxia with axonal neuropathy 2
An autosomal recessive cerebellar ataxia that is characterized by the onset of ataxia between age three and thirty including axonal sensorimotor neuropathy, cerebellar atrophy and elevated alpha-fetoprotein that has material basis in homozygous or compound heterozygous mutation in the SETX gene on chromosome 9q34.13. Oculomotor apraxia is common, but not universal.
Identifier: DOID:0050755
Synonyms: AOA2; ataxia-ocular apraxia 2; ataxia-oculomotor apraxia 2; ataxia with oculomotor apraxia; ataxia with oculomotor apraxia type 2; autosomal recessive spinocerebellar ataxia 1
Parent terms: is a apraxia; is a Autosomal Recessive Spinocerebellar Ataxia with Axonal Neuropathy
